kidney disease
Rattus norvegicus, Rat Genome Database disease ontology annotations

A urinary system disease that is located in the kidney.

Identifier: DOID:557
Synonyms: impaired renal function disease; kidney diseases; KIDNEY DISORDER; KIDNEY DYSFUNCTION; nephropathy; renal disease
Parent terms: is a urinary system disease
Child terms with annotated genes: renal fibrosis (178); autosomal dominant tubulointerstitial kidney disease (11); glycogen storage disease X (1); obstructive nephropathy (3); brain malformation renal syndrome (1); renal hypoplasia (38); congenital anomalies of the kidney and urinary tract (53); multinucleated neurons, anhydramnios, renal dysplasia, cerebellar hypoplasia and hydranencephaly (1); kidney cortex disease (1); hypophosphatemic nephrolithiasis/osteoporosis (3); immunoglobulin light chain amyloidosis (3); autoimmune interstitial lung, joint, and kidney disease (2); neurodevelopmental disorder with microcephaly, cataracts, and renal abnormalities (1); Joubert syndrome 5 (1); Joubert syndrome 6 (2); Joubert syndrome 9 (4); renal hypertension (92); kidney failure (610); nephritis (423); hydronephrosis (102); Hantavirus hemorrhagic fever with renal syndrome (10); nephrosclerosis (22); granulomatosis with polyangiitis (11); nephrogenic diabetes insipidus (13); secondary hyperparathyroidism of renal origin (1); nephrocalcinosis (41); renal osteodystrophy (2); renal agenesis (29); renal artery disease (5); pyelitis (22); renal artery obstruction (3); cystic kidney disease (248); anuria (6); renal tubular transport disease (98); proteinuria (356); nephrolithiasis (60); Glomerular Diseases (373); Bifid Nose with or without Anorectal and Renal Anomalies (1); NEUROOCULORENAL SYNDROME (1); Diabetic Nephropathies (294); Kidney Neoplasms (6522); NEURODEVELOPMENTAL-CRANIOFACIAL SYNDROME WITH VARIABLE RENAL AND CARDIAC ABNORMALITIES (2); BILIARY, RENAL, NEUROLOGIC, AND SKELETAL SYNDROME (1); Radiation Nephropathy (4); Epidermolysis Bullosa Simplex 7, with Nephropathy and Deafness (1); Hyperoxaluria (21); Complement Factor H Deficiency (1); Renal Ischemia (3); Webb-Dattani Syndrome (1); Renal Tubular Dysgenesis (4); nephrotoxicity (22); Lymphedema-Distichiasis Syndrome with Renal Disease and Diabetes Mellitus (1); 46,XX Sex Reversal with Dysgenesis of Kidneys, Adrenals, and Lungs (1); Lipoprotein Glomerulopathy (1); AIDS-Associated Nephropathy (8); Zellweger syndrome (31); diabetes insipidus (44); renal tuberculosis (1); Goodpasture syndrome (53)
Further genes annotated only to more specific terms: 7141
Evidence codes: IDA direct assay; IEP expression pattern; IMP mutant phenotype; ISO sequence orthology; ISS sequence or structural similarity

Genes annotated directly (177):
- Slc7a9: ISO from CTD PMID:21572414
- Vim: ISO from CTD PMID:31697999
- Clu (clusterin): ISO from CTD PMID:21258088
- Slc47a1: ISO from CTD PMID:24001450
- Alad: ISO from CTD PMID:23792432
- Mir30e: ISO from CTD PMID:31697999
- Tgfbr2: IEP PMID:16980036
- Alox5ap: ISO PMID:19288030
- Actn4: ISO from ClinVar PMID:25741868
- Hoxd11: ISO from CTD PMID:7596412
- Mki67: IEP PMID:22017545
- Mir192: ISO from CTD PMID:24880025
- Myo1e: ISO from ClinVar PMID:21756023
- Rpgrip1l: ISO from CTD PMID:17558407; ISO from ClinVar PMID:18414213
- Npr1 (natriuretic peptide receptor 1): ISO from CTD PMID:20881240
- Mir21: ISO from CTD PMID:23469132
- Tmco1: ISO from ClinVar PMID:20018682
- Abcc3: severity, IEP PMID:17855625
- Lcn2: ISO from CTD PMID:19349640 | disease progression, ISO PMID:23547217
- Nfe2l2: ISO from CTD PMID:20605904
- Sod2: ISO from CTD PMID:19917352
- Relb: IDA PMID:22017545
- Ccl2: IMP PMID:15882261
- Arsl: ISO from ClinVar PMID:12567415
- Apc: ISO from CTD PMID:35362542
- Tgfb1: ISO from CTD PMID:11682445
- Kl: ISO from CTD PMID:23665422
- Srebf1: IEP PMID:15944339
- Tapt1: ISO from ClinVar PMID:25741868
- Ins2: ISO from CTD PMID:29211853
- Glis2: ISO from CTD PMID:17618285
- Ackr3: ISO from CTD PMID:22880115
- Alb: ISO from CTD PMID:16316336
- C3: ISO from ClinVar PMID:25741868
- Lamb2: ISO from ClinVar PMID:20556798
- Nphs2: ISO from ClinVar PMID:15954915
- Inf2: ISO from ClinVar PMID:20023659
- Calb1 (calbindin 1): ISO from CTD PMID:21258088
- Rrm2b: ISO from CTD PMID:19138848
- Cdh1: ISO from CTD PMID:31697999
- Havcr1: ISO from CTD PMID:19349640 | disease progression, ISO PMID:23547217
- Mthfr: ISO from CTD PMID:18551038
- Igf1: ISO from CTD PMID:8825380
- Smarcal1: ISO from ClinVar PMID:25741868
- Tgfbi: IEP PMID:16308546
- Nphp1: ISO from ClinVar PMID:25741868
- Cd59b (CD59b molecule): ISO from CTD PMID:31618666
- Ppara: ISO from CTD PMID:16316343
- Pomc: ISO from CTD PMID:6143199
- Cfh: ISO from ClinVar PMID:11158219
- Fgf2: ISO from CTD PMID:8995747
- Pycard: ISO from CTD PMID:22647887
- Agt: ISO from CTD PMID:12414515
- Nos2: ISO from CTD PMID:18441258
- Nsd2: ISO from ClinVar PMID:23823660
- Xylt1: IEP PMID:18095597
- Gas6: ISO PMID:15619028
- Nqo1 (NAD(P)H quinone dehydrogenase 1): ISO from CTD PMID:21613233
- Cyp2c79: ISO from CTD PMID:18769365
- Trpc6: ISO from ClinVar PMID:25741868 | treatment, IDA PMID:23535151
- Cygb: IEP PMID:14647402
- Nphp4: ISO from ClinVar PMID:12205563
- Parp1: ISO from CTD PMID:20561897
- Anxa1 (annexin A1): ISO from CTD PMID:20484890
- Nek8: ISO from CTD PMID:18199800
- Six2: ISO from CTD PMID:18570229
- Ager: ISO PMID:21412218
- Cep290 (centrosomal protein 290): ISO from ClinVar PMID:17564967; ISO PMID:29146704
- Acta2: ISO from CTD PMID:19913069
- Ift122: ISO from CTD PMID:20493458
- Miox: ISO from CTD PMID:35100813
- Ctf1: ISO from CTD PMID:23335628
- Mapk1 (mitogen activated protein kinase 1): ISO PMID:15213271
- Wnt4: ISO from CTD PMID:11832423
- Ace: ISO from ClinVar PMID:22095942; ISO from CTD PMID:8642790
- Fas: ISO from CTD PMID:38555047
- Srebf2: IEP PMID:15944339
- Slc22a2: ISO from CTD PMID:22525860
- Lipc: resistance, ISO PMID:16928730 | susceptibility, ISO PMID:15983323
- Mxi1 (MAX interactor 1, dimerization protein): ISO from CTD PMID:23316056
- Cyp3a9: ISO from CTD PMID:18408564
- Edn1: ISO from CTD PMID:10399635
- Col4a4: ISO from ClinVar PMID:12028435
- Nr4a1: ISO from CTD PMID:24722447
- Arid1b: ISO PMID:14633620
- Ptgs2: ISO from CTD PMID:19643929
- Nlrp3: ISO from ClinVar PMID:11687797
- Cst3: ISO from CTD PMID:22525860 | onset, ISO PMID:19291539
- Spp1 (secreted phosphoprotein 1): ISO from CTD PMID:27026710
- Cfi: ISO from ClinVar PMID:25741868
- Csf3: ISO from CTD PMID:19429242
- F7 (coagulation factor VII): ISO PMID:15608477
- Mpo: ISO from CTD PMID:19913069
- Ctla4: susceptibility, ISO PMID:22700162
- Il1rn: ISO from CTD PMID:9370186
- Casp9: IEP PMID:29257007
- Lepr: ISO from CTD PMID:20567778
- Mir30d: ISO from CTD PMID:31697999
- Ramp2: IEP PMID:10733909
- Coq8b: ISO from ClinVar PMID:25741868
- Ren: ISO from ClinVar; ISO from CTD PMID:12414515
- Tert: ISO from CTD PMID:16968891
- Adnp: ISO from ClinVar PMID:24531329
- Col4a1: ISS from MouseDO
- B2m: ISO from CTD PMID:17303580
- Il33: ISO from CTD PMID:21949094
- Cdkn1a: ISO from CTD PMID:16968891
- Gstp1 (glutathione S-transferase pi 1): ISO from CTD PMID:12868187
- Mt4: ISO from CTD PMID:19921116
- Cybb: ISO from CTD PMID:20116427
- Umod: ISO from CTD PMID:19430482; ISO from ClinVar PMID:25741868; ISS from MouseDO
- Slc12a3: ISO from CTD PMID:21865292
- Cd40lg: treatment, ISO PMID:12969144
- Adra1b: ISO from CTD PMID:18257748
- Cfb (complement factor B): ISO from ClinVar PMID:19696172
- Sdccag8: ISO from ClinVar PMID:25741868
- Mir191: ISO from CTD PMID:31775542
- Ttc21b: ISO from CTD PMID:21258341
- Mir29a: ISO from CTD PMID:30642005
- Col4a5: ISO from ClinVar PMID:10561141
- Thg1l: ISO from CTD PMID:21784897
- Il17a: ISO from CTD PMID:37815028
- Abcb1a: ISO from CTD PMID:24502637
- Ctsd: ISO from CTD PMID:15213268
- Gp1ba: ISO from ClinVar PMID:18065693
- Bmp7: IEP PMID:16549155
- G6pd (glucose-6-phosphate dehydrogenase): treatment, IEP PMID:22549094
- Mmp9 (matrix metallopeptidase 9): IEP PMID:17392157
- Tmem67: ISO from ClinVar PMID:17160906
- Casp3: IEP PMID:29257007
- Agtr1a: ISO from CTD PMID:15213268; ISO from CTD PMID:9596920
- Dgke (diacylglycerol kinase epsilon): ISO from ClinVar PMID:25741868
- Mif: IEP PMID:9158105
- Ccl5: IMP PMID:15882261
- Mlxipl: IEP PMID:28851937
- Cfhr1: ISO from ClinVar PMID:25741868
- Tff3: ISO from CTD PMID:24863737
- Gata3: ISO from ClinVar PMID:11389161
- Gatm: IEP PMID:14254587; ISO from CTD PMID:22061828
- Haao: ISO from ClinVar PMID:25741868
- Tgfbr1: IEP PMID:18198643
- Fga: ISO from ClinVar; ISO from CTD PMID:8097946
- Ankrd11: ISO from ClinVar PMID:25741868
- Nfatc1: treatment, IEP PMID:23535151
- Cftr: ISO from ClinVar PMID:25741868
- Hnf1b: ISO PMID:16971658; ISO PMID:17971380
- Wnk1: ISO from CTD PMID:21865292
- Vps33b: ISO PMID:15052268
- Hnf1a: IEP PMID:18443232
- Hoxa11: ISO from CTD PMID:7596412
- Lrp2: ISO from CTD PMID:17632512
- Tnf: ISO PMID:14613268
- Rasal1: ISO from CTD PMID:23665422
- Adrb2: IMP PMID:20349426
- Bicc1: ISO from ClinVar PMID:25741868
- Cnnm2: ISO from CTD PMID:23027747
- Fabp4: ISO from CTD PMID:30215792
- Ldlr: ISO from ClinVar PMID:10978268; ISO PMID:21795641
- Cd46: ISO from ClinVar PMID:15661753; ISO PMID:17594162
- Rgn: ISO from CTD PMID:18805471
- Epo: ISO from CTD PMID:20606417
- Pcsk5: ISO from CTD PMID:18519639
- Myh9: ISO from ClinVar PMID:24033266
- Wt1: ISO from ClinVar PMID:1302008
- Casp8: IEP PMID:29257007
- Tnfrsf1a: ISO PMID:14613268
- Tfap2a: ISO from CTD PMID:19685247
- Smpd1: ISO from CTD PMID:26980705
- Sparc: ISO from CTD PMID:12660331
- Axl: ISO PMID:15619028
- Casp1: ISO from CTD PMID:22647887
- Sv2b: ISO from CTD PMID:16943307
- Ppp3ca: IEP PMID:27009276
- Egf: ISO from CTD PMID:21865292
- Rbp4 (retinol binding protein 4): ISO from CTD PMID:22061828
- Plce1: ISO from ClinVar PMID:20591883
- Ebf3: ISO from ClinVar PMID:28017373

Genes annotated directly: ISO from ClinVar (4):
Exoc3l2, Puf60, Rmnd1, Sin3a
